GO term: T-helper 17 cell lineage commitment
Species: Bos taurus
Database: Gene Ontology annotations
Description: The process in which a CD4-positive, alpha-beta T cell becomes committed to becoming a T-helper 17 cell, a CD4-positive, alpha-beta T cell with the phenotype RORgamma-t-positive that produces IL-17.
Identifier: GO:0072540
Synonyms: T-helper 17 cell fate commitment; Th17 cell lineage commitment; Th17 fate commitment
Parent terms: is a T-helper cell lineage commitment; part of T-helper 17 cell differentiation
Aspect: biological process
Evidence codes: IEA electronic annotation; ISS sequence or structural similarity

Genes annotated directly (5):
- BATF (basic leucine zipper ATF-like transcription factor): involved in, ISS
- IL6 (interleukin 6): involved in, ISS; IEA
- IRF4 (interferon regulatory factor 4): involved in, IEA
- LY9 (lymphocyte antigen 9): involved in, IEA
- STAT3 (signal transducer and activator of transcription 3): involved in, ISS
